GO term: adenylate cyclase-activating glucose-activated G protein-coupled receptor signaling pathway
Species: Candida dubliniensis CD36
Database: Gene Ontology annotations
Description: An adenylate cyclase-activating G protein-coupled receptor signaling pathway initiated by glucose binding to its receptor on the surface of the target cell, and ending with the regulation of a downstream cellular process.
Identifier: GO:0010619
Synonyms: activation of adenylate cyclase activity by glucose involved in G-protein signaling; activation of adenylate cyclase activity by glucose-triggered G-protein signaling pathway; activation of adenylate cyclase activity by glucose-triggered G-protein signalling pathway; glucose-sensing PKA pathway
Parent terms: is a adenylate cyclase-activating G protein-coupled receptor signaling pathway; part of glucose mediated signaling pathway
Aspect: biological process
Evidence codes: IEA electronic annotation

Genes annotated directly: acts upstream of or within, IEA (4):
CYR1, GPA2, SRV2, TPK2
